Organism: Homo sapiens
Source: Harmonizome dataset GO Biological Process Annotations
Set type: biological process
Association: gene-biological process associations from curated gene annotations
Measurement: association by literature curation

Genes (7):
- GOT1 (glutamic-oxaloacetic transaminase 1)
- GLUL (glutamate-ammonia ligase)
- GLUD2 (glutamate dehydrogenase 2)
- GAD2 (glutamate decarboxylase 2)
- GAD1 (glutamate decarboxylase 1)
- GLUD1 (glutamate dehydrogenase 1)
- GOT2 (glutamic-oxaloacetic transaminase 2)

Set: glutamate catabolic process
The chemical reactions and pathways resulting in the breakdown of glutamate, the anion of 2-aminopentanedioic acid. (Gene Ontology, GO_0006538)
Link: http://amigo.geneontology.org/amigo/term/GO:0006538
